Organism: Aspergillus nidulans FGSC A4
Source: Gene Ontology annotations
Aspect: biological process
Evidence codes: IBA biological aspect of ancestor; IEA electronic annotation

Genes annotated directly (3):
- ANIA_01237 (recombinase RAD51): involved in, IEA
- ANIA_03446 (putative TBP interacting domain protein): involved in, IBA
- ANIA_09092 (uncharacterized protein): involved in, IEA

GO term: meiotic joint molecule formation
The conversion of the paired broken DNA and homologous duplex DNA into a four-stranded branched intermediate, known as a joint molecule, formed during meiotic recombination. These joint molecules contain Holliday junctions on either side of heteroduplex DNA.
Identifier: GO:0000709
Parent terms: is a meiotic cell cycle process; part of reciprocal meiotic recombination
